Set: eczema
Species: Homo sapiens
Database: Harmonizome dataset GeneRIF Biological Term Annotations
Set type: biological term
Association: gene-biological term associations from literature-supported statements describing functions of genes
Measurement: association by literature curation

Genes (67):
ACTL9, ADRB2, AQP3, ASPRV1, CAMP, CCL18, CCL22, CD14, CDH1, CLEC7A, CMA1, COL6A5, CRP, CTLA4, CTSL, DPP10, ELOVL5, FADS1, FADS2, FCER1A, FLG, GATA3, IFNG, IGHE, IL13,
IL17A, IL27, IL31, IL4, IL4R, IL5RA, IRF2, IRF3, IRF7, KIF3A, KLK7, MIR125B1, MIR146A, MIR155, MIR21, MTHFR, MUC15, NOD1, NPSR1, OVOL1, PCDH1, PHF11, PTPN22, RNASE2, SPINK5,
SPRR2B, SPRR3, STAT3, STAT6, TGFB1, TGFBR1, TLR1, TLR2, TLR4, TLR6, TLR9, TNF, TNFSF12, TNFSF13, TNFSF13B, TP63, TSLP
